Organism: Homo sapiens
Source: Harmonizome dataset WikiPathways Pathways 2024
Set type: pathway
Association: protein-pathway associations from curated pathways
Measurement: association by literature curation

Genes (13):
ACOX1, CYP1B1, PDK4, NR0B2, SP1, PCK1, PPARA, ESR1, JUN, CYP1A2, CYP1A1, STAT3, GPAM

Gene set: Estrogen receptor pathway
Link: https://www.wikipathways.org/pathways/WP2881.html
